Organism: Mus musculus
Source: miEAA, miRTarBase mature

microRNAs (17):
mmu-miR-1264-3p mmu-miR-342-3p mmu-miR-377-3p mmu-miR-16-5p mmu-miR-322-5p mmu-miR-1190 mmu-miR-466g mmu-miR-497a-5p mmu-miR-15b-5p mmu-miR-1912-3p mmu-miR-15a-5p mmu-miR-503-5p mmu-miR-1968-5p mmu-miR-195a-5p mmu-miR-1941-3p mmu-miR-340-5p mmu-miR-1907

microRNA set: Creb5
